Term: ICD10:Q99
Species: Homo sapiens
Database: DISEASES (Jensen lab), knowledge channel; confidence from 1 to 5

Genes annotated directly: confidence 5, MedlinePlus (15):
- SHOX (SHOX homeobox)
- FTHL17 (ferritin heavy chain like 17)
- DMRT1 (doublesex and mab-3 related transcription factor 1)
- SRY (sex determining region Y)
- SOX3 (SRY-box transcription factor 3)
- SOX9 (SRY-box transcription factor 9)
- CBX2 (chromobox 2)
- ZFPM2 (zinc finger protein, FOG family member 2)
- WT1 (WT1 transcription factor)
- NR5A1 (nuclear receptor subfamily 5 group A member 1)
- DHH (desert hedgehog signaling molecule)
- MAP3K1 (mitogen-activated protein kinase kinase kinase 1)
- DHX37 (DEAH-box helicase 37)
- NR0B1 (nuclear receptor subfamily 0 group B member 1)
- FMR1 (fragile X messenger ribonucleoprotein 1)
